# hsa-miR-4468

Organism: Homo sapiens
Source: Harmonizome dataset TargetScan Predicted Conserved microRNA Targets
Set type: microRNA
Association: target gene-microRNA associations predicted using conserved miRNA seed sequences
Measurement: association by computational motif search

Genes (354):
NUCB2, KAT7, DIPK1A, GYPA, OSER1, PPP3R1, ZDHHC15, KANK4, WDR82, AKIRIN1, ARIH2, PRKRA, DCX, UGGT1, DNM1L, PGAP1, HMCES, POLH, PPP4R3A, AKR1E2, STX11, BCL2L13, SYNCRIP, IL33R, PPP1R37,
DCLK3, PSD3, WDFY1, OVOL1, ADCY9, PAQR6, ABCG8, MS4A15, MMP19, TRIM63, PATZ1, CNTNAP1, PPM1L, JPH2, STAT5A, UBTD1, PATJ, PROM2, XKRX, PEX5, MYCBP2, ACO1, HTR2C, EFNA3, ARRB1,
EPHA2, HYDIN, PPP1R17, BTN2A1, TSPAN5, MTUS1, PIKFYVE, SEPTIN6, MAPK8IP3, TUBB1, HHATL, KCNAB2, LSMEM1, SLC9A6, HSD17B8, LRP8, GRPEL1, UBE2L3, C1orf21, MMRN1, CLNS1A, NRIP2, SRGAP2, ANKFY1, SEPTIN4,
BSDC1, KPRP, LDLRAD3, KCNN4, TGFBR1, RUSC1, CASKIN1, CNTLN, PLOD2, USP8, JMJD6, FOXO3, RAB5C, FAM169A, PTAFR, SLC16A6, GSPT1, ODF2L, MAPRE2, SEMA4C, ZNF362, NEGR1, ALDOB, MPP1, TXNDC16,
NLK, ADAMTS5, LSAMP, RYBP, EDC3, FZD3, PAK6, CHIT1, RACGAP1, LIN52, SFRP1, KLHL20, MYCBP, TTBK1, CAPNS1, MMP15, GDI1, SYT12, ABHD15, EGR2, AQP1, BCAS3, NRAS, STK4, SEMA6A,
RAB11A, ATP13A3, KATNIP, PEF1, FBXL20, CYP8B1, PARP16, RBM33, CHI3L1, NALF2, MAP2, AFDN, KCND1, TBC1D14, DYNLL2, DCLK2, RGS7BP, PPP1R2, ATG14, KCNK15, WNT4, PRND, MRRF, MMP14, PDE1B,
TMEM151B, PCGF6, TFB1M, USP9X, CNOT6L, NFIB, GRK3, RPRD1A, DCLK1, NPEPPS, CAMK2A, PAPPA, SIRPA, CREBL2, FHL1, SHISA7, PDE5A, FRAS1, COL1A1, KCNAB1, NBR1, LUZP1, MPZL1, ZNF654, SRF,
MAP1A, SLC16A2, CES4A, SPTLC2, USP37, DLGAP4, TIA1, C2orf68, BCL2L1, CFL2, RAB2A, NRXN1, CUL1, RHOBTB2, DCAF10, TAF7L, MFAP3L, HNRNPU, ZNF292, TTL, KDM2A, NKTR, ITCH, BPTF, UBFD1,
PTPN14, ZC3H7B, PHC1, PAQR7, CHRNE, ZKSCAN1, AK2, LOXL4, MYT1L, HEG1, SCN2A, LHFPL2, TRPV4, TNFAIP1, FGF7, FAM76A, DIAPH1, PXMP4, KCNE5, SPTB, GAREM1, CAMSAP1, GAPVD1, MCAM, AHCYL2,
NIPA1, CTNND1, PTP4A1, DNAJC18, SCNN1A, RNF103-CHMP3, CAMKV, HECTD4, CHMP3, BRWD3, TTC14, CMTM6, RIMKLA, DHX33, TNF, PKN2, CPEB4, HOXA3, RTN2, UQCRQ, PIK3R3, THRB, DPY19L3, TRAF6, TSTD2,
ZNF831, TRIM3, SHC3, NIT1, TNRC6A, DDA1, CALML4, PTPRU, BCAT1, IL13RA1, EYA3, FRYL, MSR1, IGF1R, CENPO, GALNT16, LIMD2, SERTAD2, MKNK1, NUCKS1, DISP3, PEX26, POU2F2, STRN, TBC1D30,
RBM14, SNPH, ARHGEF37, ATXN1, ZDHHC18, DEDD2, PURB, CBX5, GGT7, MAF, KDM7A, OSBPL3, CCBE1, CRKL, PTPRT, MAPK9, ZDHHC17, CBFA2T3, SYNGAP1, BMF, OPCML, SLC35D4, ARID2, HIPK2, G3BP2,
CLYBL, APBA1, TEAD1, KANSL1, BTBD3, ARK2C, TRPS1, CLCN5, TMEM178B, TENT4B, SHANK2, TSPAN9, WASF2, TRABD2B, IGF1, DDAH1, BCL11A, CDIP1, QKI, KY, MLLT6, DOK6, UBN1, TRIM13, VPS53,
PITPNM3, INSR, HEYL, RBM15B, STRBP, TADA2B, ZBTB47, RNF144B, BSN, ZDHHC9, NKD1, EEIG1, ETS1, C1QTNF1, CACNA1E, BAZ2A, EPB41L5, ZMIZ1, TVP23C, N4BP1, TNRC6B, PTCH1, ANKRD52, SMIM12, PIP4K2B,
RFT1, HIF1AN, NDST1, VASH1

Link: http://www.targetscan.org/cgi-bin/targetscan/vert_70/targetscan.cgi?mirg=hsa-miR-4468
